microRNA set: collagen type IX trimer (GO:0005594)
Species: Homo sapiens
Database: miEAA, GO Annotations indirect mature

microRNAs (71):
hsa-miR-1262, hsa-miR-1273h-3p, hsa-miR-129-5p, hsa-miR-1324, hsa-miR-148a-5p, hsa-miR-148b-5p, hsa-miR-150-5p, hsa-miR-181a-5p, hsa-miR-186-3p, hsa-miR-193b-5p, hsa-miR-204-3p, hsa-miR-2113, hsa-miR-212-5p, hsa-miR-215-3p, hsa-miR-3145-5p, hsa-miR-3166, hsa-miR-3170, hsa-miR-3192-5p, hsa-miR-323b-3p, hsa-miR-335-5p, hsa-miR-3611, hsa-miR-3664-5p, hsa-miR-3672, hsa-miR-3680-3p, hsa-miR-411-5p,
hsa-miR-4252, hsa-miR-4314, hsa-miR-4494, hsa-miR-450b-5p, hsa-miR-4522, hsa-miR-4646-5p, hsa-miR-4701-3p, hsa-miR-4711-5p, hsa-miR-4757-5p, hsa-miR-4771, hsa-miR-4786-3p, hsa-miR-4789-3p, hsa-miR-4793-3p, hsa-miR-4794, hsa-miR-4797-5p, hsa-miR-490-3p, hsa-miR-499b-5p, hsa-miR-5010-3p, hsa-miR-507, hsa-miR-542-3p, hsa-miR-557, hsa-miR-5586-3p, hsa-miR-6069, hsa-miR-619-5p, hsa-miR-6506-5p,
hsa-miR-6510-3p, hsa-miR-664a-5p, hsa-miR-6736-5p, hsa-miR-6742-3p, hsa-miR-6744-3p, hsa-miR-6773-3p, hsa-miR-6776-5p, hsa-miR-6778-3p, hsa-miR-6832-5p, hsa-miR-6855-5p, hsa-miR-6864-3p, hsa-miR-6874-3p, hsa-miR-6878-3p, hsa-miR-6890-5p, hsa-miR-7112-3p, hsa-miR-759, hsa-miR-7703, hsa-miR-7843-3p, hsa-miR-7851-3p, hsa-miR-8485, hsa-miR-873-3p
